GO term: fructose 2,6-bisphosphate metabolic process
Species: Xenopus laevis
Database: Gene Ontology annotations
Description: The chemical reactions and pathways involving fructose 2,6-bisphosphate. The D enantiomer is an important regulator of the glycolytic and gluconeogenic pathways. It inhibits fructose 1,6-bisphosphatase and activates phosphofructokinase.
Identifier: GO:0006003
Synonyms: fructose 2,6-bisphosphate metabolism
Parent terms: is a organophosphate metabolic process; is a carbohydrate derivative metabolic process
Aspect: biological process
Evidence codes: IEA electronic annotation

Genes annotated directly: acts upstream of or within, IEA (6):
- pfkfb1.S (6-phosphofructo-2-kinase/fructose-2,6-biphosphatase 1 S homeolog)
- pfkfb3.L (6-phosphofructo-2-kinase/fructose-2,6-biphosphatase 3 L homeolog)
- pfkfb4.L (6-phosphofructo-2-kinase/fructose-2,6-biphosphatase 4 L homeolog)
- pfkfb4.S (6-phosphofructo-2-kinase/fructose-2,6-biphosphatase 4 S homeolog)
- pfkfb2.L (6-phosphofructo-2-kinase/fructose-2,6-biphosphatase 2 L homeolog)
- pfkfb3.S (6-phosphofructo-2-kinase/fructose-2,6-biphosphatase 3 S homeolog)
